Organism: Candida parapsilosis CDC317
Source: Gene Ontology annotations
Aspect: biological process
Evidence codes: IEA electronic annotation

Genes annotated directly (1):
- SPT5: acts upstream of or within, IEA

Further genes annotated to more specific terms (4):
- CPAR2_406780 (uncharacterized protein)
- CPAR2_502530
- ELA1 (elongin A)
- SPT6 (chromatin-remodeling histone chaperone)

GO term: DNA-templated transcription elongation
The extension of an RNA molecule after transcription initiation and promoter clearance at a DNA-dependent RNA polymerase promoter by the addition of ribonucleotides catalyzed by an RNA polymerase.
Identifier: GO:0006354
Synonyms: DNA-dependent transcription, elongation; DNA-templated transcription, elongation; transcription elongation, DNA-dependent; transcriptional elongation, DNA-dependent
Parent terms: is a RNA biosynthetic process; part of DNA-templated transcription
Child terms with annotated genes: transcription elongation by RNA polymerase II (5)
